Organism: Homo sapiens
Source: GenCC gene-disease validity submissions

Genes (1):
- GUCY2C (guanylate cyclase 2C): strong (autosomal recessive, Labcorp Genetics (formerly Invitae)) PMID:22521417 PMID:25370039; supportive (autosomal recessive, Orphanet) PMID:22521417; definitive (autosomal recessive, G2P); strong (autosomal recessive, PanelApp Australia) PMID:22436048 PMID:22521417

Disease: intestinal obstruction in the newborn due to guanylate cyclase 2C deficiency
Identifier: MONDO:0013843
